Set: Bell's palsy
Species: Homo sapiens
Database: Enrichr library Rare Diseases AutoRIF Gene Lists
Set type: genes associated with a disease
Resource: https://amp.pharm.mssm.edu/geneshot/

Genes (129):
- TUBB3 (tubulin beta 3 class III)
- PDCD1 (programmed cell death 1)
- ALK (ALK receptor tyrosine kinase)
- IKBKB (inhibitor of nuclear factor kappa B kinase subunit beta)
- KIT (KIT proto-oncogene, receptor tyrosine kinase)
- DDT (D-dopachrome tautomerase)
- NUMB (NUMB endocytic adaptor protein)
- MCC (MCC regulator of Wnt signaling pathway)
- TG (thyroglobulin)
- MBP (myelin basic protein)
- TEC (tec protein tyrosine kinase)
- IVD (isovaleryl-CoA dehydrogenase)
- IGFBP3 (insulin like growth factor binding protein 3)
- C5 (complement C5)
- AQP1 (aquaporin 1 (Colton blood group))
- CHUK (component of inhibitor of nuclear factor kappa B kinase complex)
- CPM (carboxypeptidase M)
- CAST (calpastatin)
- C2 (complement C2)
- CD4 (CD4 molecule)
- JUND (JunD proto-oncogene, AP-1 transcription factor subunit)
- CFP (complement factor properdin)
- HP (haptoglobin)
- CIC (capicua transcriptional repressor)
- HOXB1 (homeobox B1)
- RHO (rhodopsin)
- AGA (aspartylglucosaminidase)
- FAS (Fas cell surface death receptor)
- NPY (neuropeptide Y)
- C3 (complement C3)
- CD19 (CD19 molecule)
- TLE5 (TLE family member 5, transcriptional modulator)
- ABR (ABR activator of RhoGEF and GTPase)
- C6 (complement C6)
- VIP (vasoactive intestinal peptide)
- SRI (sorcin)
- HLA-A (major histocompatibility complex, class I, A)
- IVL (involucrin)
- HBA1 (hemoglobin subunit alpha 1)
- MTHFR (methylenetetrahydrofolate reductase)
- SP6 (Sp6 transcription factor)
- SOST (sclerostin)
- GALE (UDP-galactose-4-epimerase)
- RECK (reversion inducing cysteine rich protein with kazal motifs)
- POMC (proopiomelanocortin)
- ST7 (suppression of tumorigenicity 7)
- TIRAP (TIR domain containing adaptor protein)
- FGF2 (fibroblast growth factor 2)
- UBC (ubiquitin C)
- AFP (alpha fetoprotein)
- CASP8 (caspase 8)
- TAT (tyrosine aminotransferase)
- CX3CL1 (C-X3-C motif chemokine ligand 1)
- GGN (gametogenetin)
- KY (kyphoscoliosis peptidase)
- LEPR (leptin receptor)
- GLA (galactosidase alpha)
- NF2 (NF2, moesin-ezrin-radixin like (MERLIN) tumor suppressor)
- CASP3 (caspase 3)
- AIRE (autoimmune regulator)
- PTGS2 (prostaglandin-endoperoxide synthase 2)
- HLA-C (major histocompatibility complex, class I, C)
- HOXB4 (homeobox B4)
- MSRA (methionine sulfoxide reductase A)
- CCS (copper chaperone for superoxide dismutase)
- MSC (musculin)
- SHARPIN (SHANK associated RH domain interactor)
- LBP (lipopolysaccharide binding protein)
- HOXA1 (homeobox A1)
- ATM (ATM serine/threonine kinase)
- TYK2 (tyrosine kinase 2)
- STAM (signal transducing adaptor molecule)
- PML (PML nuclear body scaffold)
- PIP (prolactin induced protein)
- ACE (angiotensin I converting enzyme)
- CNP (2',3'-cyclic nucleotide 3' phosphodiesterase)
- EED (embryonic ectoderm development)
- MSN (moesin)
- MARCO (macrophage receptor with collagenous structure)
- DBP (D-box binding PAR bZIP transcription factor)
- PHYH (phytanoyl-CoA 2-hydroxylase)
- RET (ret proto-oncogene)
- CAD (carbamoyl-phosphate synthetase 2, aspartate transcarbamylase, and dihydroorotase)
- CHIA (chitinase acidic)
- HOXB2 (homeobox B2)
- MAG (myelin associated glycoprotein)
- DAO (D-amino acid oxidase)
- PANK2 (pantothenate kinase 2)
- GSN (gelsolin)
- CD1A (CD1a molecule)
- ICAM1 (intercellular adhesion molecule 1)
- MIA (MIA SH3 domain containing)
- HS1BP3 (HCLS1 binding protein 3)
- TNF (tumor necrosis factor)
- CRP (C-reactive protein)
- COIL (coilin)
- C7 (complement C7)
- NNT (nicotinamide nucleotide transhydrogenase)
- MAPT (microtubule associated protein tau)
- STAR (steroidogenic acute regulatory protein)
- PRKN (parkin RBR E3 ubiquitin protein ligase)
- GK (glycerol kinase)
- CXCL13 (C-X-C motif chemokine ligand 13)
- BCR (BCR activator of RhoGEF and GTPase)
- GFAP (glial fibrillary acidic protein)
- BAD (BCL2 associated agonist of cell death)
- NGF (nerve growth factor)
- PLA2G6 (phospholipase A2 group VI)
- MOS (MOS proto-oncogene, serine/threonine kinase)
- GPT (glutamic--pyruvic transaminase)
- NAPB (NSF attachment protein beta)
- SMS (spermine synthase)
- GAN (gigaxonin)
- PMP22 (peripheral myelin protein 22)
- MPO (myeloperoxidase)
- REN (renin)
- ARC (activity regulated cytoskeleton associated protein)
- TRAF5 (TNF receptor associated factor 5)
- RAN (RAN, member RAS oncogene family)
- APP (amyloid beta precursor protein)
- TTPA (alpha tocopherol transfer protein)
- MOK (MOK protein kinase)
- POLE (DNA polymerase epsilon, catalytic subunit)
- ANG (angiogenin)
- SPR (sepiapterin reductase)
- NSF (N-ethylmaleimide sensitive factor, vesicle fusing ATPase)
- FADD (Fas associated via death domain)
- CD34 (CD34 molecule)
- MAL (mal, T cell differentiation protein (MAL blood group))
